Organism: Mus musculus
Source: MSigDB 2026.2.Mm, Mammalian Phenotype Ontology

Members (13):
- Psen1 (presenilin 1)
- Chmp1a (charged multivesicular body protein 1A)
- Cdk5r1 (cyclin dependent kinase 5, regulatory subunit 1)
- Pax6 (paired box 6)
- Manf (mesencephalic astrocyte-derived neurotrophic factor)
- Thoc2 (THO complex 2)
- Pcnt (pericentrin (kendrin))
- Arx (aristaless related homeobox)
- Bloc1s2 (biogenesis of lysosomal organelles complex-1, subunit 2)
- Xrcc2 (X-ray repair complementing 2)
- Ranbp1 (RAN binding protein 1)
- Mcph1 (microcephaly, primary autosomal recessive 1)
- Mapk8ip3 (mitogen-activated protein kinase 8 interacting protein 3)

Gene set: MP_THIN_CORTICAL_PLATE
reduced thickness of the outer neural tube region in which post-mitotic neuroblasts migrate along radial glia to form the adult cortical layers
Exact source: MP:0008441
